tcf12
Homo sapiens, Harmonizome dataset GeneRIF Biological Term Annotations

transcription factor 12. The protein encoded by this gene is a member of the basic helix-loop-helix (bHLH) E-protein family that recognizes the consensus binding site (E-box) CANNTG. This encoded protein is expressed in many tissues, among them skeletal muscle, thymus, B- and T-cells, and may participate in regulating lineage-specific gene expression through the formation of heterodimers with other bHLH E-proteins. Several alternatively spliced transcript variants of this gene have been described, but the full-length nature of some of these variants has not been determined. [provided by RefSeq, Jul 2008] (NCBI Entrez Gene Database, 6938)

Set type: biological term
Association: gene-biological term associations from literature-supported statements describing functions of genes
Measurement: association by literature curation

Genes (9):
- CDH1 (cadherin 1)
- DNAAF4 (dynein axonemal assembly factor 4)
- HSP90AA1 (heat shock protein 90 alpha family class A member 1)
- IKBKB (inhibitor of nuclear factor kappa B kinase subunit beta)
- LRP1 (LDL receptor related protein 1)
- NFKB1 (nuclear factor kappa B subunit 1)
- PDE7B (phosphodiesterase 7B)
- TCF12 (transcription factor 12)
- ZNF280D (zinc finger protein 280D)
